Organism: Homo sapiens
Source: Probes & Drugs

Targets (5):
- ALDH1A1 (aldehyde dehydrogenase 1 family member A1): biochemical pActivity 4.5
- CYP1A2 (cytochrome P450 family 1 subfamily A member 2): biochemical pActivity 4.45
- CYP2C19 (cytochrome P450 family 2 subfamily C member 19): biochemical pActivity 4.9
- CYP2C9 (cytochrome P450 family 2 subfamily C member 9): biochemical pActivity 4.95
- CYP3A4 (cytochrome P450 family 3 subfamily A member 4): biochemical pActivity 5.8

Compound: PD227246
